Organism: Homo sapiens
Source: ChEA3 tissue library, other lower GI
Content: genes co-expressed with the factor in samples of this tissue

Co-expressed genes (300):
FOLR1, OCIAD2, SCGB1D2, TSTD1, CITED4, SLC46A2, FXYD4, PEBP4, SCGB1D4, ACP6, WFDC2, CST1, DUOXA1, TM7SF2, HOXB7, SLC25A48, JHY, TPD52L1, STX19, SMIM22, AKAP14, GMPR, CYB5A, SVIP, DLX5,
RNASET2, PIR, LARGE2, TRMT10A, RNF183, KIF27, ZNF750, HOXB5, MGST2, ODAD4, SLC7A4, OFD1, MSX1, CKMT2, RP3-454G6.2, DNAJC15, TESMIN, DYNC1I1, COA8, CSRP2, NAPSB, HMGB3, KRTCAP3, ANKRD37, HEY2,
SCGB2A1, ANKRD66, ABRACL, NALF2, HOATZ, TMED3, ATP6V1G1, GMNN, TMSB10, DNAJB13, DNAI7, ATP6V1H, DYNLRB2, TEKT2, PRB3, PLPP2, SNTN, PRR34, ADAMTS8, HMGN3, TTC21A, GNG11, CCDC81, LCN12, COX17,
TLCD1, BEX5, UPK1B, CAPS, CFAP144, CAPSL, SPINT3, ZSWIM4, TLR5, DRC12, ANKUB1, SPA17, MPP4, TUBA4B, DNAI2, DLX6, FANK1, FAIM, SPAG8, DYDC2, ZNF880, TEKT1, CIMIP1, SULT2B1, ALDH3B2,
CIMAP3, CBR3, DTNB, SFTA2, RAB25, FAM81B, ASRGL1, RIIAD1, RINL, KRT8P28, RHEX, CFAP107, MT1F, ADK, CAMP, VAMP8, ISG20, NDUFA7, TNNC1, LRRC46, ICA1, CREB3L1, AP1S3, SPAG4, SLC25A38,
DGLUCY, CFAP45, CXCL17, MTRNR2L4, METAP1, CFAP77, RIBC2, PPP1R42, MUC1, NPDC1, ZNF321P, ARL4C, ATP6V0E2, DRC7, ZNF814, RNF208, FHAD1, SYTL1, CFAP100, SPEF1, BOLA2P1, MT1X, RP11-717K11.2, BAIAP2, CDH18,
CFAP53, DNALI1, RPF2, OR7C1, TEC, CFAP276, CRIP2, TEKT4, CRIP1, ILDR1, CFAP57, ABCG1, DRC9, FYB2, AL928654.7, KIF9, DRC1, CST4, FAM120B, SOX7, RSPH1, SLC43A1, CRACDL, ZBBX, SPMIP6,
AK7, CIMIP6, ZDHHC12, NEK5, ERLEC1, NDUFC2-KCTD14, PCP2, LRRC23, GTF2H5, SEC11C, ORMDL2, ALDH6A1, STOML3, HEY1, NME7, SMIM5, CETN2, DNAI3, TMEM190, GP2, MORN5, FBXO16, DNAI1, MPHOSPH6, MYCBP,
SERPINA4, CFAP126, MORN2, MRPS17, SLC25A10, RAD9A, CIBAR2, FAM216B, COX16, ENDOG, SAMD10, NDUFC2, BASP1P1, SDF2L1, LRRC71, ARL4D, ZMYND10, LRWD1, MMACHC, CIMIP2A, ARMC3, TUBB4B, CTAGE9, MTCO2P22, PIERCE1,
CFAP251, CFAP95, TLE6, SOX17, EFHB, NOXA1, RP11-231P20.2, PHYHD1, C18orf32, CFAP65, PAK6, ATP5F1E, FOXA2, EFCAB12, RP11-546M4.1, ROPN1L, ANKRD35, DHRS7B, ADARB2, CCDC146, CFAP210, POU5F1, CCN3, MIEN1, MT1E,
EME1, HLA-DOB, FAM174B, PINX1, CCNO, LPAR3, DCXR, PSENEN, OSCP1, ATP5IF1, ZMYND8, EBP, ASCC1, SORBS2, ENKUR, ACSM1, NSDHL, CFAP52, ZNF787, CFAP119, CES4A, SPHK1, GTF3C6, NEIL1, BSCL2,
SYNE4, FARSB, SRP14, PAX2, IFT27, TMEM141, DCDC2B, ARHGAP8, CIMIP2B, TCEA3, TPPP3, PDLIM1P4, CCDC78, FAM177A1, DMKN, PFDN6, TMEM161B, NHERF2, LRTOMT, AC245100.1, ARSG, STXBP2, LDLRAD1, LIMS4, CABYR

Transcription factor: ZNF528 (zinc finger protein 528)
